Gene list: PMC7068927-12885 2020 6709 MOESM1 ESM.docx-1-NFATC2 NFATC2
Species: Homo sapiens
Database: Enrichr library Rummagene transcription factors
Study: PMC7068927
Set type: gene sets mined from supplementary tables of open-access papers
Resource: https://rummagene.com/

Genes (40):
NFE2L2, NFIB, NFKB1, NFKB2, NKAIN2, NLRP1, NLRP2, NLRP3, NLRP7, NME1, NONO, NOP2, NOTCH1, NOTCH2, NOTCH4, NPM1, NQO1, NR1H2, NR4A2, NR4A3, NRAS, NRG1, NSD1, NT5C2, NTRK1,
NTRK3, NUMA1, NUP214, NUP93, NUP98, OLIG2, PABPC1, PABPC3, PAFAH1B2, PAK3, PALB2, PARP1, PATZ1, PAX3, PRKN
